Set: Monkeypox virus Zaire-96-I-16 A27L (gene: A27L)
Species: Homo sapiens
Database: Enrichr library Virus-Host PPI P-HIPSTer 2020
Set type: human proteins that interact, or are predicted to interact, with a virus or viral protein
Resource: http://phipster.org/

Genes (16):
- ATP5MC1 (ATP synthase membrane subunit c locus 1)
- ATP5MC2 (ATP synthase membrane subunit c locus 2)
- ATP5MC3 (ATP synthase membrane subunit c locus 3)
- BIN3 (bridging integrator 3)
- DYNC1H1 (dynein cytoplasmic 1 heavy chain 1)
- FGB (fibrinogen beta chain)
- FGG (fibrinogen gamma chain)
- KCNQ2 (potassium voltage-gated channel subfamily Q member 2)
- MEIS1 (Meis homeobox 1)
- MEIS3 (Meis homeobox 3)
- MEIS3P1 (Meis homeobox 3 pseudogene 1)
- ROCK1 (Rho associated coiled-coil containing protein kinase 1)
- RPL13 (ribosomal protein L13)
- SPART (spartin)
- SPAST (spastin)
- UPF2 (UPF2 regulator of nonsense mediated mRNA decay)
